male germ-line stem cell asymmetric division
Canis lupus familiaris, Gene Ontology annotations

The self-renewing division of a germline stem cell in the male gonad, to produce a daughter stem cell and a daughter germ cell, which will divide to form the male gametes.

Identifier: GO:0048133
Synonyms: male germ-line stem cell renewal
Parent terms: is a germline stem cell asymmetric division; part of spermatogenesis
Aspect: biological process
Evidence codes: IEA electronic annotation

Genes annotated directly (2):
- ING2 (inhibitor of growth family member 2): involved in, IEA
- STRA8 (stimulated by retinoic acid 8): involved in, IEA
